Curated Gene Ontology annotations of one organism
Evidence codes: EXP inferred from experiment; IDA direct assay; IMP mutant phenotype; ISS sequence or structural similarity

host cell nucleus (cellular component, GO:0042025)
- VIII (DNA terminal protein): located in, EXP PMID:23091024

host cell plasma membrane (cellular component, GO:0020002)
- XXXV (Holin): located in, ISS

icosahedral viral capsid, spike (cellular component, GO:0098029)
- V (Spike protein P5): part of, IMP PMID:17416681

viral capsid (cellular component, GO:0019028)
- XXXI (Penton protein P31): part of, IDA PMID:11697904

virion membrane (cellular component, GO:0055036)
- VII (Transglycosylase): part of, IDA PMID:11741849
- XI (Infectivity protein P11): part of, IDA PMID:11741849
- XV (Endolysin): part of, IDA PMID:11741849

cell wall disassembly (biological process, GO:0044277)
- XV: involved in, IDA PMID:7925454

viral DNA genome packaging (biological process, GO:0019073)
- VI (Packaging efficiency factor P6): involved in, IMP PMID:17202207
- VIII: involved in, IDA PMID:19150363
- IX (DNA packaging ATPase P9): involved in, IDA PMID:19150363

viral capsid assembly (biological process, GO:0019069)
- XXX (Minor capsid protein P30): involved in, IMP PMID:11697904

viral release from host cell by cytolysis (biological process, GO:0044659)
- XXXV: involved in, IDA PMID:16030234
- XV: involved in, IDA PMID:16030234

DNA-directed DNA polymerase activity (molecular function, GO:0003887)
- I (DNA-directed DNA polymerase): enables, IDA PMID:1655759

lysozyme activity (molecular function, GO:0003796)
- VII: enables, IDA PMID:10931330
- XV: enables, IDA PMID:7925454; enables, IDA PMID:10931330; enables, EXP PMID:11741849

lytic exotransglycosylase activity (molecular function, GO:0140100)
- VII: enables, EXP PMID:10931330

peptidoglycan beta-N-acetylmuramidase activity (molecular function, GO:0033922)
- XV: enables, IDA PMID:7925454

Organism: Enterobacteria phage PRD1
